Relations of Homo sapiens KCNA6 in curated interaction databases, through Pathway Commons

KCNA6 interacts with AMFR (BioGRID) [PMID 33961781]; BRI3BP (BioGRID) [PMID 33961781]; DOLK (IntAct/BioGRID) [PMID 26186194, 28514442, 32296183, 33961781]; GET4 (BioGRID) [PMID 26186194, 33961781]; GOLM1 (IntAct/BioGRID) [PMID 26186194, 28514442, 33961781]; HADHB (BioGRID) [PMID 26186194]; HERC3 (BioGRID) [PMID 26186194]; HNRNPA1 (BioGRID) [PMID 33961781]; HSP90AA1 (BioGRID) [PMID 22939624]; HSP90AB1 (IntAct) [PMID 22939624]; ITIH3 (BioGRID) [PMID 26186194]; KCNA3 (IntAct/BioGRID) [PMID 26186194, 28514442, 33961781]; KCNAB2 (IntAct/BioGRID) [PMID 26186194, 28514442, 33961781]; PYM1 (BioGRID) [PMID 33961781]; RHBDD1 (BioGRID) [PMID 26186194]; SLC4A2 (BioGRID) [PMID 26186194]; STK25 (BioGRID) [PMID 33961781].